Organism: Rattus norvegicus
Source: Alliance of Genome Resources disease annotations
Evidence codes: IEA electronic annotation

Associated genes (1):
- Pmfbp1 (polyamine modulated factor 1 binding protein 1): implicated via orthology, IEA based on PMFBP1 (Hsa), Pmfbp1 (Mmu)

Disease: spermatogenic failure 31
A male failure due to acephalic spermatozoa that is characterized by oligozoospermia with a high proportion of acephalic sperm that has material basis in homozygous or compound heterozygous mutation in the PMFBP1 gene on chromosome 16q22.2.
Identifier: DOID:0111922
Synonyms: SPGF31
Parent terms: is a autosomal recessive disease; is a male infertility due to acephalic spermatozoa
